microRNA set: ZNF106
Species: Homo sapiens
Database: miEAA, NPInter mature

microRNAs (9):
- hsa-miR-1237-5p
- hsa-miR-22-3p
- hsa-miR-27a-3p
- hsa-miR-27b-3p
- hsa-miR-28-3p
- hsa-miR-340-3p
- hsa-miR-345-5p
- hsa-miR-543
- hsa-miR-670-3p
